Organism: Mus musculus
Source: miEAA, GO Annotations indirect mature

microRNAs (20):
mmu-miR-26a-5p, mmu-miR-24-3p, mmu-miR-324-3p, mmu-miR-181a-5p, mmu-miR-9-5p, mmu-miR-5101, mmu-miR-200c-3p, mmu-miR-466d-3p, mmu-miR-200a-3p, mmu-miR-17-5p, mmu-miR-467g, mmu-miR-429-3p, mmu-miR-200b-3p, mmu-miR-466e-3p, mmu-miR-297b-3p, mmu-miR-466l-3p, mmu-miR-3095-5p, mmu-miR-208a-5p, mmu-miR-466a-3p, mmu-miR-34b-5p

microRNA set: positive regulation of hematopoietic progenitor cell differentiation (GO:1901534)
